mta1
Danio rerio, FishEnrichr library GO Biological Process 2018

Set type: genes annotated to a Gene Ontology biological process

Genes (34):
LOC101887157, zranb3, polb, huwe1, rpa1, rbbp8, apex2, rnf8, smarcal1, ticrr, mlh3, apex1, nsmce1, polk, mtor, pms1, rps3, nipbla, ube2v1, rnaseh2a, ercc1, hmga1b, pole, rad21l1, nipblb,
park7, rad1, rad21b, brca2, ube2v2, mlh1, rad21a, rpa3, pms2
